Organism: Saccharomyces cerevisiae S288C
Source: Gene Ontology annotations
Aspect: molecular function
Evidence codes: IMP mutant phenotype

Genes annotated directly (1):
- COX5B (cytochrome c oxidase subunit Vb): contributes to, IMP PMID:18388202

GO term: nitrite reductase (NO-forming) activity
Catalysis of the reaction: nitric oxide + Fe(III)-[cytochrome c] + H2O = Fe(II)-[cytochrome c] + nitrite + 2 H+.
Identifier: GO:0050421
Synonyms: NO-forming nitrite reductase (cytochrome) activity; NO-forming nitrite reductase activity
Parent terms: is a oxidoreductase activity, acting on other nitrogenous compounds as donors, cytochrome as acceptor; is a nitrite reductase activity
